Organism: Rattus norvegicus
Source: Rat Genome Database disease ontology annotations
Evidence codes: ISO sequence orthology

Genes annotated directly (1):
- Cacna2d1 (calcium voltage-gated channel auxiliary subunit alpha2delta 1): ISO from OMIM; ISO from ClinVar PMID:25741868

Disease: developmental and epileptic encephalopathy 110
A developmental and epileptic encephalopathy characterized by profound global developmental delay and hypotonia apparent in infancy followed by onset of seizures in the first months or years of life that has material basis in homozygous or compound heterozygous mutation in the CACNA2D1 gene on chromosome 7q21.
Identifier: DOID:0070395
Synonyms: CACNA2D1-RELATED CONDITION; DEE110; early infantile epileptic encephalopathy 110
Parent terms: is a autosomal recessive disease; is a developmental and epileptic encephalopathy
